# Tmem151a

Organism: Mus musculus
Source: miEAA, miRTarBase mature

microRNAs (4):
mmu-miR-1194 mmu-miR-1950 mmu-miR-3471 mmu-miR-3961
